Organism: Homo sapiens
Source: DGIdb

Targets (10):
- APOE (apolipoprotein E): NCI
- BAX (BCL2 associated X, apoptosis regulator): NCI
- BGLAP (bone gamma-carboxyglutamate protein): NCI
- CHI3L1 (chitinase 3 like 1): NCI
- CYP1A2 (cytochrome P450 family 1 subfamily A member 2): NCI
- FOS (Fos proto-oncogene, AP-1 transcription factor subunit): NCI
- GGT1 (gamma-glutamyltransferase 1): NCI
- ITGAM (integrin subunit alpha M): NCI
- NOS1 (nitric oxide synthase 1): NCI
- PIK3CB (phosphatidylinositol-4,5-bisphosphate 3-kinase catalytic subunit beta): NCI

Compound: ANTI-INFLAMMATORY DRUGS
